Disease: spermatogenic failure 73
Species: Drosophila melanogaster
Database: Alliance of Genome Resources disease annotations
Description: A spermatogenic failure characterized by nonobstructive azoospermia due to meiotic arrest that has material basis in homozygous or compound heterozygous mutation in the MOV10L1 gene on chromosome 22q13.33.
Identifier: DOID:0070572
Synonyms: SPGF73
Parent terms: is a autosomal recessive disease; is a spermatogenic failure
Evidence codes: IEA electronic annotation

Associated genes (1):
- armi (armitage): implicated via orthology, IEA based on MOV10L1 (Hsa)
